# PD170019

Organism: Homo sapiens
Source: Probes & Drugs

Targets (5):
- JAK3 (Janus kinase 3): cellular pActivity 9.22
- BLK (BLK proto-oncogene, Src family tyrosine kinase): biochemical pActivity 9.15
- EGFR (epidermal growth factor receptor): cellular pActivity 8.64
- ITK (IL2 inducible T cell kinase): covalent; biochemical pActivity 9.3; cellular pActivity 9.3
- BTK (Bruton tyrosine kinase): cellular pActivity 8.41
